Organism: Xenopus tropicalis
Source: Gene Ontology annotations
Aspect: biological process
Evidence codes: ISS sequence or structural similarity

Genes annotated directly (1):
- prmt1 (protein arginine methyltransferase 1): acts upstream of or within, ISS

GO term: cellular response to methionine
Any process that results in a change in state or activity of a cell (in terms of movement, secretion, enzyme production, gene expression, etc.) as a result of a methionine stimulus.
Identifier: GO:0061431
Parent terms: is a cellular response to nutrient; is a cellular response to amino acid stimulus; is a cellular response to nitrogen compound; is a cellular response to oxygen-containing compound; is a response to methionine
